# PMC5286880 F5

Organism: Homo sapiens
Source: Enrichr library PFOCR Pathways 2023
Set type: genes read from a pathway figure of a published paper
Resource: https://pfocr.wikipathways.org/

Genes (11):
- BAX (BCL2 associated X, apoptosis regulator)
- IFI35 (interferon induced protein 35)
- IFIT3 (interferon induced protein with tetratricopeptide repeats 3)
- IFIT3B
- IFITM1 (interferon induced transmembrane protein 1)
- IFITM2 (interferon induced transmembrane protein 2)
- IFNG (interferon gamma)
- JAK2 (Janus kinase 2)
- STAT1 (signal transducer and activator of transcription 1)
- STAT2 (signal transducer and activator of transcription 2)
- TYK2 (tyrosine kinase 2)

Study: PMC5286880
